# CGA

Organism: Homo sapiens
Source: Harmonizome dataset Pathway Commons Protein-Protein Interactions
Set type: interacting protein
Association: protein-protein associations from low-throughput or high-throughput protein-protein interaction data
Measurement: association by data aggregation

glycoprotein hormones, alpha polypeptide. The four human glycoprotein hormones chorionic gonadotropin (CG), luteinizing hormone (LH), follicle stimulating hormone (FSH), and thyroid stimulating hormone (TSH) are dimers consisting of alpha and beta subunits that are associated noncovalently. The alpha subunits of these hormones are identical, however, their beta chains are unique and confer biological specificity. The protein encoded by this gene is the alpha subunit and belongs to the glycoprotein hormones alpha chain family. Two transcript variants encoding different isoforms have been found for this gene. [provided by RefSeq, Nov 2011] (NCBI Entrez Gene Database, 1081)

Genes (13):
- CGB8 (chorionic gonadotropin subunit beta 8)
- FSHB (follicle stimulating hormone subunit beta)
- FSHR (follicle stimulating hormone receptor)
- INHA (inhibin subunit alpha)
- INHBA (inhibin subunit beta A)
- INHBB (inhibin subunit beta B)
- INHBC (inhibin subunit beta C)
- INHBE (inhibin subunit beta E)
- LHB (luteinizing hormone subunit beta)
- LHCGR (luteinizing hormone/choriogonadotropin receptor)
- PTN (pleiotrophin)
- PTPN12 (protein tyrosine phosphatase non-receptor type 12)
- TSHB (thyroid stimulating hormone subunit beta)

Link: http://www.ncbi.nlm.nih.gov/gene/1081
